microRNA set: Zfp229
Species: Mus musculus
Database: miEAA, miRTarBase mature

microRNAs (5):
- mmu-miR-204-5p
- mmu-miR-211-5p
- mmu-miR-343
- mmu-miR-3473c
- mmu-miR-758-3p
